keloids
Homo sapiens, Harmonizome dataset GAD Gene-Disease Associations

Presence of one or more keloids. A keloid is a sharply elevated, irregularly shaped, progressively enlarging scar resulting from formation of excessive amounts of collagen in the dermis during connective tissue repair. (Human Phenotype Ontology, HP_0010562)

Set type: disease
Association: gene-disease associations curated from genetic association studies
Measurement: genetic association by data aggregation from genome-wide association and other genetic association studies

Genes (7):
HLA-A, HLA-B, HLA-C, HLA-DQA1, HLA-DQB1, HLA-DRB1, TGFB3
